Organism: Homo sapiens
Source: Human Phenotype Ontology gene annotations

Genes with this phenotype in their diseases (6):
- CDC14A (cell division cycle 14A): autosomal recessive nonsyndromic hearing loss 32 (OMIM:608653, 4/4)
- FSHB (follicle stimulating hormone subunit beta): Isolated follicle stimulating hormone deficiency (ORPHA:52901, frequent)
- GBA2 (glucosylceramidase beta 2): Autosomal recessive spastic paraplegia type 46 (ORPHA:320391, occasional)
- KLHL10 (kelch like family member 10): spermatogenic failure 11 (OMIM:615081, 5/7)
- PPP2R3C (protein phosphatase 2 regulatory subunit B''gamma): spermatogenic failure 36 (OMIM:618420, 3/3)
- SEPTIN12 (septin 12): spermatogenic failure 10 (OMIM:614822, 2/2)

Further genes annotated to more specific terms (70):
- AURKC (aurora kinase C)
- CFAP44 (cilia and flagella associated protein 44)
- DZIP1 (DAZ interacting zinc finger protein 1)
- KCNU1 (potassium calcium-activated channel subfamily U member 1)
- AK7 (adenylate kinase 7)
- FBXO43 (F-box protein 43)
- TTC29 (tetratricopeptide repeat domain 29)
- CCDC34 (coiled-coil domain containing 34)
- LRRC23 (leucine rich repeat containing 23)
- NUP210L (nucleoporin 210 like)
- CFAP65 (cilia and flagella associated protein 65)
- USP26 (ubiquitin specific peptidase 26)
- AKAP3 (A-kinase anchoring protein 3)
- CEP112 (centrosomal protein 112)
- CFAP54 (cilia and flagella associated protein 54)
- CT55 (cancer/testis antigen 55)
- SSX1 (SSX family member 1)
- CFAP69 (cilia and flagella associated protein 69)
- FSIP2 (fibrous sheath interacting protein 2)
- DNAH2 (dynein axonemal heavy chain 2)
- DNAH17 (dynein axonemal heavy chain 17)
- IQCN (IQ motif containing N)
- GGN (gametogenetin)
- CFAP57 (cilia and flagella associated protein 57)
- SPACA1 (sperm acrosome associated 1)
- IFT74 (intraflagellar transport 74)
- AK9 (adenylate kinase 9)
- ARMC2 (armadillo repeat containing 2)
- CATSPERT (catsper channel auxiliary subunit tau)
- DNHD1 (dynein heavy chain domain 1)
- SPATA16 (spermatogenesis associated 16)
- DNAH12 (dynein axonemal heavy chain 12)
- SPEF2 (sperm flagellar and cilia associated 2)
- DNALI1 (dynein axonemal light intermediate chain 1)
- CCDC62 (coiled-coil domain containing 62)
- TSGA10 (testis specific 10)
- DPY19L2 (dpy-19 like 2)
- CYLC1 (cylicin 1)
- PMFBP1 (polyamine modulated factor 1 binding protein 1)
- CFAP61 (cilia and flagella associated protein 61)
- CFAP74 (cilia and flagella associated protein 74)
- ACR (acrosin)
- CFAP58 (cilia and flagella associated protein 58)
- ZPBP (zona pellucida binding protein)
- CFAP206 (cilia and flagella associated protein 206)
- FKBP6 (FKBP prolyl isomerase family member 6 (inactive))
- DNAH8 (dynein axonemal heavy chain 8)
- CFAP91 (cilia and flagella associated protein 91)
- CFAP251 (cilia and flagella associated protein 251)
- CATSPER2 (cation channel sperm associated 2)
- SUN5 (Sad1 and UNC84 domain containing 5)
- TEKT3 (tektin 3)
- CFAP47 (cilia and flagella associated protein 47)
- STRC (stereocilin)
- ACTL9 (actin like 9)
- DNAH1 (dynein axonemal heavy chain 1)
- BRWD1 (bromodomain and WD repeat domain containing 1)
- CATIP (ciliogenesis associated TTC17 interacting protein)
- DRC1 (dynein regulatory complex subunit 1)
- WDR19 (WD repeat domain 19)
- CCDC146 (coiled-coil domain containing 146)
- CFAP43 (cilia and flagella associated protein 43)
- QRICH2 (glutamine rich 2)
- BRDT (bromodomain testis associated)
- STK33 (serine/threonine kinase 33)
- ACTL7A (actin like 7A)
- CFAP70 (cilia and flagella associated protein 70)
- DNAH10 (dynein axonemal heavy chain 10)
- DNAH7 (dynein axonemal heavy chain 7)
- CCIN (calicin)

Phenotype: Abnormal sperm morphology
A structural anomaly of sperm.
Identifier: HP:0012864
Synonyms: Abnormal shape of sperm; Teratospermia; Teratozoospermia
Parent terms: is a Abnormal male germ cell morphology
Child terms with annotated genes: Abnormal sperm head morphology (35); Abnormal sperm mid-piece morphology (3); Abnormal sperm tail morphology (53); Abnormal sperm axoneme morphology (9); Excess residual spermatozoal cytoplasm (1)
